GO term: mesenchymal cell development
Species: Homo sapiens
Database: Gene Ontology annotations
Description: The process aimed at the progression of a mesenchymal cell over time, from initial commitment of the cell to its specific fate, to the fully functional differentiated cell.
Identifier: GO:0014031
Parent terms: is a cell development; part of mesenchymal cell differentiation
Aspect: biological process
Evidence codes: IEA electronic annotation; ISS sequence or structural similarity

Genes annotated directly (1):
- TBX20 (T-box transcription factor 20): involved in, ISS (occurs in endocardial cushion); IEA

Genes annotated directly: involved in, ISS; IEA (4):
- FOXC1 (forkhead box C1)
- NOTCH1 (notch receptor 1)
- HEYL (hes related family bHLH transcription factor with YRPW motif like)
- HEY2 (hes related family bHLH transcription factor with YRPW motif 2)
